Organism: Rattus norvegicus
Source: miEAA, GO Annotations indirect mature

microRNAs (1):
rno-miR-21-5p

microRNA set: regulation of activin receptor signaling pathway (GO:0032925)
